protein insertion into ER membrane
Drosophila melanogaster, Gene Ontology annotations

The process that results in incorporation of a protein into an endoplasmic reticulum (ER) membrane. It depends on specific topogenic sequences of amino acids that ensure that a protein acquires the proper orientation during its insertion into the ER membrane.

Identifier: GO:0045048
Synonyms: integral ER membrane protein localization; integral ER membrane protein positioning; localization of protein in ER membrane; positioning of protein in ER membrane; protein insertion into endoplasmic reticulum membrane; protein-endoplasmic reticulum insertion
Parent terms: is a protein insertion into membrane; part of endoplasmic reticulum organization; part of protein localization to organelle
Child terms with annotated genes: protein insertion into ER membrane by stop-transfer membrane-anchor sequence (10); tail-anchored membrane protein insertion into ER membrane (13); multi-pass transmembrane protein insertion into ER membrane (2)
Aspect: biological process
Evidence codes: IBA biological aspect of ancestor; IEA electronic annotation

Genes annotated directly (4):
- CG10674 (uncharacterized protein): involved in, IEA; IBA
- CG1598 (uncharacterized protein): involved in, IEA
- CG9853 (uncharacterized protein): involved in, IEA; IBA
- TRAM (TRAM): involved in, IBA

Further genes annotated to more specific terms (14):
CG1371, CG17593, CG32022, CG7215, EMC1, EMC10, EMC2A, EMC2B, EMC3, EMC4, EMC5, EMC6, EMC7, EMC8-9
